# STK25 (serine/threonine kinase 25)

Organism: Homo sapiens
Source: KEA3, ARCHS4.coexp library
Content: genes co-expressed with the kinase across public RNA-seq samples

Co-expressed genes (300):
ABL1, ACADVL, ACAP3, ACIN1, ACTA1, ACTN2, ACTN3, ADGRL1, AKT1, AKT1S1, AMPD1, ANAPC2, ANKRD23, ANKRD52, AP3D1, ARFGAP1, ASB10, ATAD3A, ATG4B, ATN1, ATP13A2, ATP2A1, ATP2A2, ATXN2L, ATXN7L3,
B4GALNT4, B4GALT2, BAG6, BCAR1, BOK, BSG, BTBD2, CACNA1S, CACNG1, CALM3, CAPN15, CARM1, CASKIN2, CASQ1, CCAR2, CDC37, CDC42BPB, CDK16, CENPB, CEP170B, CHERP, CHPF, CKM, CLUH, CNOT12,
COL18A1, COQ8A, CORO6, COX6A2, CPSF1, CSNK1E, CSNK1G2, CTDNEP1, CUEDC1, DAB2IP, DAPK3, DAZAP1, DBN1, DCAF15, DCTN1, DGCR2, DHRS7C, DUS1L, DUSP13B, DVL1, DVL3, EEF1A2, EEF2, EIF4G1, ENO3,
EPHB4, ERF, ESRRA, EXOC7, FASTK, FBP2, FBRSL1, FBXL19, FHL3, FITM1, FKBP10, FLII, FSCN1, GANAB, GCN1, GDI1, GGT7, GIPC1, GIT1, GNB2, GPC1, GPS1, GSK3A, GTF3C1, GYS1,
HCFC1, HDLBP, HJV, HNRNPL, HNRNPUL1, HSF1, ILF3, INF2, INO80E, INPPL1, INTS1, IRF2BP1, JPH2, KAT2A, KCNJ12, KDM5C, KHSRP, KIF1C, KIFC2, KLC2, KLHDC3, KLHL38, LAMB2, LLGL1, LMF2,
LMNB2, LONP1, LRP3, LRP5, LRRC20, LZTR1, LZTS2, MACROD1, MAP2K2, MAP4, MAP7D1, MAPK12, MAPK8IP3, MAST2, MAZ, MB, MBD3, MEGF8, MFN2, MGAT4B, MIB2, MINK1, MLLT1, MOGS, MPRIP,
MTA1, MTSS2, MXD4, MYADML2, MYBBP1A, MYBPC1, MYBPC2, MYH2, MYL1, MYL11, MYLK2, MYO18A, MYOT, MYOZ1, NACC1, NCLN, NCOR2, NDST1, NELFB, NEURL4, NFE2L1, NLGN2, NOP9, NT5DC2, OBSCN,
OBSL1, OGDH, PACS2, PACSIN3, PCNX3, PDLIM7, PERM1, PFKL, PFKM, PGAM2, PGM1, PHRF1, PIK3R2, PIP5K1C, PKD1, PKD1P1, PKN1, PLCG1, PLEKHM2, PLPP7, PLXNA1, POLRMT, PPP1R12C, PPP1R14B, PPP6R2,
PRKACA, PRKCSH, PRMT1, PROB1, PRR12, PRRC2A, PRRC2B, PSMD3, PTMS, PTOV1, PTPA, PTPN23, PYGM, RAB11FIP3, RABL6, RANGAP1, REPIN1, REXO1, RFNG, RHOT2, RNF187, RTN2, RYR1, SBF1, SCAF1,
SCN4A, SCRIB, SCYL1, SDF4, SELENON, SEMA6C, SEPTIN9, SGCA, SGSM2, SH3GL1, SH3GLB2, SHISA4, SKI, SLC12A4, SLC25A23, SLC2A4RG, SLC4A2, SLN, SMG5, SMTNL1, SMTNL2, SNRNP70, SNTA1, SPEG, SREBF2,
STAC3, STK11, STRN4, SYMPK, SYNPO, SYPL2, TAF1C, TAOK2, TBC1D9B, TCAP, TELO2, THOP1, TLE5, TMEM132A, TMEM184B, TMEM259, TMEM38A, TMOD4, TNNC2, TNNI2, TNNT1, TNNT3, TNPO2, TOM1L2, TPM2,
TRAF7, TRIM28, TRIM54, TSC2, TTLL12, U2AF2, UBA1, UBE2M, ULK1, UPF1, USP19, USP5, VARS1, VGLL2, WDR6, WIZ, YKT6, ZBTB12, ZBTB47, ZC3H7B, ZDHHC8, ZNF358, ZNF512B, ZNF768, ZNF865
